Organism: Homo sapiens
Source: GenCC gene-disease validity submissions

Genes (1):
- LRSAM1 (leucine rich repeat and sterile alpha motif containing 1): definitive (autosomal dominant, ClinGen) PMID:22012984 PMID:22781092; strong (autosomal recessive, Labcorp Genetics (formerly Invitae)) PMID:20865121 PMID:33414056; strong (autosomal dominant, Labcorp Genetics (formerly Invitae)) PMID:2489446 PMID:20865121; supportive (autosomal dominant, Orphanet) PMID:20301462; 2 more

Disease: Charcot-Marie-Tooth disease axonal type 2P
Identifier: MONDO:0013753
